Disease: angioedema, hereditary, 5
Species: Homo sapiens
Database: GenCC gene-disease validity submissions
Identifier: MONDO:0030293

Genes (1):
- ANGPT1 (angiopoietin 1): limited (unknown, Labcorp Genetics (formerly Invitae)) PMID:199760 PMID:282678; moderate (autosomal dominant, PanelApp Australia) PMID:8980224 PMID:10617467
